Organism: Mus musculus
Source: MSigDB 2026.2.Mm, GO biological process

Members (24):
Lta Il1b Cfp Fcer2a Nod2 Hpx H2-DMa Trem2 Il17a Camp Klk7 C6 Phb1 Gimap3 Ccr7 Acod1 Pgc Mbl2 C3 Ptprc Zp3 Tnf Gimap5 Il17f

Set: GOBP_POSITIVE_REGULATION_OF_HUMORAL_IMMUNE_RESPONSE
positive regulation of humoral immune response
Exact source: GO:0002922
